Organism: Homo sapiens
Source: miEAA, NPInter mature

microRNAs (16):
hsa-miR-18b-5p, hsa-miR-376c-3p, hsa-miR-200c-3p, hsa-miR-429, hsa-miR-4429, hsa-miR-4735-5p, hsa-miR-340-5p, hsa-miR-320d, hsa-miR-200b-5p, hsa-miR-320b, hsa-miR-3167, hsa-miR-320c, hsa-miR-410-3p, hsa-miR-329-3p, hsa-miR-18a-3p, hsa-miR-362-5p

microRNA set: NONHSAG054858
